mechanosensory neuron of leg campaniform sensillum
Drosophila melanogaster, FlyBase phenotype annotations (phenotypic class, or the anatomical structure affected)

Mechanosensory neuron with a dendrite in a campaniform sensillum of the leg. Its axon terminals are found in the middle of the leg neuropil, relatively dorsal compared to other sensory neurons (Tsubouchi et al., 2017).

Identifier: FBbt:00048058
Synonyms: leg campaniform sensillum primary neuron; leg sensillum campaniformium primary neuron; mechanosensory neuron of leg sensillum campaniformium
Parent terms: is a sensory neuron of campaniform sensillum; is a mechanosensory eo neuron; is a adult mechanosensory neuron; is a adult PNS neuron

Genes whose perturbation gives this phenotype (1):
- Uch (Ubiquitin carboxy-terminal hydrolase): Uch<C93S> (decreased number) PMID:38212312; Uch<KO> (decreased number) PMID:38212312
